hypertrophic cardiomyopathy 7
Rattus norvegicus, Rat Genome Database disease ontology annotations

A familial hypertrophic cardiomyopathy that has material basis in heterozygous mutation in the TNNI3 gene on chromosome 19q13.4.

Identifier: DOID:0110313
Synonyms: CMH7; familial hypertrophic cardiomyopathy 7
Parent terms: is a familial hypertrophic cardiomyopathy
Evidence codes: ISO sequence orthology; ISS sequence or structural similarity

Genes annotated directly (4):
- Tnnt2 (troponin T2, cardiac type): ISO from ClinVar PMID:17576681
- Tnni3 (troponin I3, cardiac type): ISO from OMIM; ISO from ClinVar PMID:10731705; ISS from MouseDO
- Fhod3 (formin homology 2 domain containing 3): ISO from ClinVar PMID:25741868
- Tsc2 (TSC complex subunit 2): ISO from ClinVar PMID:25741868
